# hsa-miR-320d

Organism: Homo sapiens
Source: ENCORI (starBase), predicted sites supported by Argonaute CLIP-seq

Targets (2083):
PCDHGA8, RAI2, RETREG3, SMARCAL1, TNKS, WSB1, C5orf24, DNAJC13, FKBP14, NFKB1, DMXL1, ATP8B1, CDADC1, CCNF, NSL1, TMEM192, CNOT6, DFFA, CCNC, CD93, NFE2L3, FRS2, EPC2, GOLT1B, REEP3,
ANO6, SYNM, BEND3, HADHB, GOLGA3, YTHDF1, ADSS2, HIF1AN, CITED2, UBE2Q2, TRIM44, NGRN, TRA2B, RNF103, DNAJB14, AZIN1, SLC38A7, NONO, ZC3H7B, MAPK1, TMEM123, PCGF5, E2F1, ZFP36L2, POLR2H,
PACS1, H4C15, KLF12, ONECUT2, BLOC1S6, CAVIN1, BTG1, SNRPN, MBNL1, MSRB3, GFPT2, NUP54, PCDHGA4, ZBTB34, ZNF106, LNPEP, CTDNEP1, SH3KBP1, ARRDC3, SERINC1, MAP3K2, ASH1L, BIRC2, PUM2, RNF20,
ARL10, BRD4, ZNF566, MEAK7, TSN, MEGF9, PHF6, STK4, NEXMIF, SLC38A2, ATP6V1A, FAT1, PFKFB3, H4C14, CHRDL1, YTHDF3, MAP3K7, MCAT, ZFP36L1, CDCA7, COQ10B, ZNF22, RBM12, ACTR2, SRF,
UBA6, MYL12A, VCL, NFIA, MAX, CCSER2, HIC2, SMG1, SOX4, FJX1, CMTR2, CORO1B, ARHGAP31, SERINC3, CTDSP1, HNRNPH1, MIER3, STAT1, ACSL3, MTMR2, CELF2, CTTNBP2NL, CDC25A, PNRC2, RND3,
MTG2, MINPP1, LAMP1, TCEA1, PDZD8, ZNF346, ARL5B, GTPBP1, CNTN2, MTDH, NRIP1, RFWD3, PLEKHB2, CNPY4, TRAF7, CTSK, USP34, CPSF6, MGA, ELOVL2, DNAJA2, GCNT3, PTPN12, MEX3A, PCDHA4,
UBFD1, CHFR, GOLGA1, EBAG9, FADS1, ZBTB40, RECK, MED6, PBX1, SLC10A3, PCDHGB7, FTL, CGN, ARID5B, KPNB1, GLS, EHD1, KANK2, CLDN11, SHMT1, TMEM9B, BICD2, SLC30A7, HACD3, SPIN4,
NAPB, ARL5A, PAQR5, FEM1C, LRRFIP1, SH3GLB1, HAND1, SARAF, MEGF8, CBL, PPP4R3B, RBFOX1, SLC11A2, DPM2, SMAP1, AEN, GGA3, ZCCHC24, ITPKB, ANKS6, UHMK1, MTX3, NAP1L1, IP6K1, TMEM184B,
RNF138, B3GALNT2, INPP5F, PCDHGB5, FHIP2A, RNF11, CDH1, RAD23B, NEMP1, FNDC3B, LYPD3, SYT11, PANK3, NHLRC2, IQGAP1, ARHGAP5, UFM1, UNG, ASPH, KIF14, BTAF1, KIAA0930, PHACTR2, PSD3, CYB561D1,
EPM2AIP1, TSC22D4, AP3M1, CETN2, TRAPPC8, TAB2, RORA, HLTF, SEPTIN11, SLC25A36, ARB2A, PPP1CB, ZC3H11A, SERTAD4, AC021087.5, ZNF138, HMG20A, MAP9, CHML, PWWP2A, TPBG, HNRNPF, MTCL2, SESN3, GRPEL2,
CYLD, AC073612.1, MNT, CHMP2B, RC3H2, KLHL15, KBTBD6, TRRAP, TEAD1, HNRNPA2B1, CKAP2, AEBP2, GNG12, SSX2IP, TMPO, ZNF91, ENY2, ZIC2, MRPL11, PURB, SLC2A13, PCNP, SURF4, STX7, SLC16A6,
TRIM24, PTBP3, TEX261, PTPRG, LDB3, GNA12, PCDHAC1, CNN2, POLE3, HDAC7, USP5, SP100, ASS1, COPA, MGRN1, FYTTD1, XBP1, SCN1B, XIAP, RSBN1, OTUD1, KDM5A, TRAPPC1, PDE12, SELENOT,
STUB1, CAMSAP1, GABPB2, FRMD4A, MASTL, BANF1, AC253536.7, GTSE1, MSX1, MMAB, PHC3, SECISBP2L, NUP160, SAP30, CHEK1, B4GALT5, ZBTB10, ZNF221, AGFG1, SCFD1, PIK3C2A, CLIP1, KLHL20, LRRC58, AP1M2,
LTAP1, TGFBR1, SOX7, AKAP1, ERG, LUC7L2, KLF3, SLC26A2, ATP11A, STEAP2, CAMSAP2, DUT, MDM2, CWF19L1, TMEM47, NCOA4, OCIAD1, MRPL49, HACD2, TM7SF3, RO60, CSRP1, ITCH, CARD8, UBXN4,
PCNX4, EIF2S3, RTF1, AMOTL1, AC068831.6, CKAP5, PURA, CBFA2T3, JMY, MBD2, CPEB2, NCSTN, MANEA, BMP2K, ZFP1, SRPRA, EML4, SGPL1, ZFPM2, APAF1, CPEB3, BRI3BP, SOWAHC, NIP7, CFDP1,
CCDC186, PTGFRN, NSUN2, MED21, SMC5, ZC3H13, ANKRD28, GRB10, TSPAN31, LGMN, CMPK1, GALNT10, GSPT1, VMP1, NAP1L5, ZBTB33, CAPRIN1, LYN, USP14, PIK3R1, ERBIN, DR1, C4orf46, BMP6, ABHD13,
SIN3A, GABRG2, SLC8A1, ABHD4, ROCK2, FAM89A, SMC6, NR4A2, UTP23, MXD1, GLYR1, BMI1, BACE2, CHST7, DOT1L, KMT2C, SMARCC1, PCDHA8, ZNF267, PCLAF, ANKS1A, RP2, SLC2A3, CCNT2, KRIT1,
NUDCD3, SLC30A9, SKAP2, SCAF11, SRSF2, ZNF254, DCAF6, PCDHGB1, ARHGEF12, BRD1, YWHAE, FAM107B, TRIM36, CACUL1, H2AZ1, XPNPEP3, YPEL2, CENPF, BCL11B, GPALPP1, N4BP1, ZCCHC2, MEX3C, ARNT, DPP8,
DENND11, ZNF281, CCN1, APTX, DDX3X, TMEM98, ZNF462, GNAQ, SPCS3, TRAM1, SOS2, FUBP1, BLOC1S5-TXNDC5, TTL, GATAD1, ASF1A, ZNF780A, NPC1, AKAP10, ZRANB2, MAPKAPK2, XRCC5, CYFIP2, GDA, SEPTIN7,
CDK6, GPM6A, PIP5K1A, OSBPL8, STC1, CRKL, STARD3NL, SHPRH, PRDX6, PTPN13, EXD2, SLC50A1, CDCA3, GAA, NLK, RBBP5, DPP9, SHANK3, XPO1, MAML2, CAPN2, YIPF5, MRFAP1, POU2F1, ATP2B1,
SREK1IP1, FMNL2, PDSS1, PSMD7, PKN2, LNPK, EIF2B1, EOGT, EIF4E, CHAMP1, PHF2, NUP214, AL121758.1, FOXO1, RPP14, SLC71A1, ABHD2, ESM1, VDR, RREB1, CNKSR2, RAB29, PRKAB2, RAD51AP1, PRKAR1A,
CCR7, GNA13, PDE7A, TRIM8, TMEM45A, NIPA2, SEC16A, AUTS2, ACTN2, WDR76, PCDHGB2, FNTA, XPO7, RAP2B, CXCL5, RPS6KA3, FZD6, ANKRD17, MOSMO, PANX1, NEBL, MTO1, TOX4, TFRC, TMEM144,
RLIM, LUC7L, MRS2, SLC9A1, ANKRD46, ULK1, DUS4L-BCAP29, PCDHGA3, CREBRF, ZNF117, FBXO45, FUS, SYDE1, MGAT4B, POLE4, TMEM254, CPS1, DPYSL2, RNF114, BEND4, TRIAP1, UBE2E2, SDC2, TRIM59, STAT3,
PTGES3, CNOT7, HTD2, CANX, LRATD2, MMUT, CHURC1, CALCOCO2, FAM217B, CARMIL1, PCDHGA12, ENO1, CHIC1, FBXO42, SPINT2, CDH13, ACBD3, RHOBTB3, MUL1, GRAMD4, PCDHGC5, TRIM41, TAOK1, HELLS, MBD1,
IMPACT, TMEM59, ANTXR1, CDK13, KDM1B, PDGFA, RNF26, MAPKAPK3, EMILIN2, SLC38A1, NUMB, CALD1, UBE2Z, YWHAH, CNOT6L, ALCAM, ITSN2, MARCKS, SEL1L, EDIL3, ABHD14B, VPS35L, MBD3, FGFR3, PRRC2C,
TOP2A, SFPQ, PALS1, TMEM167B, EEF2K, LRP6, C5orf22, CDK19, MAGEB1, NFATC2IP, PLAG1, ARK2N, HS2ST1, GTPBP8, AC073508.2, SELENON, EIF4ENIF1, PCDHGC4, TMEM256-PLSCR3, HMGA2, KPNA6, SMIM13, CCND2, EPS8L2, DCTN4,
SMYD4, MRPS25, ARID2, FN1, MAP3K4, RASAL2, TSPAN5, SLITRK3, MBIP, SWAP70, C6orf62, WIPF2, FGF2, CTSB, RIF1, TMEM256, SKIC8, FAABTP, DCTN5, EXOC7, RNASEL, ALPK3, FNBP4, FAM169A, KMT5B,
SLK, PTK2B, HELZ, MTPAP, NECTIN3, ORMDL1, DSN1, YWHAZ, YES1, PRKAA2, ABI2, MED13, SCYL2, TPD52, UPF1, TGOLN2, HERPUD1, TMTC3, APH1B, SPTLC2, SRSF6, SMAD4, RBM26, SNIP1, DAG1,
COPS7B, PRRG1, PMEPA1, PCDHGA2, LMO3, CD74, CEBPA, ADCY1, IFT80, SUGT1, IRF2, TRIM52, FLNC, SERBP1, NELL2, RAB2A, ELL2, SRSF7, PCSK6, TJAP1, PCMTD1, F3, PRP4K, SYNCRIP, UBE2J1,
MORC3, RBPJ, TFAM, RBFOX2, KMT2E, ABLIM1, HOXA10, CCDC71L, LANCL1, FZD4, ETF1, KREMEN1, PCDHA10, TIMP3, PPHLN1, TUBA1B, C18orf32, EZR, CBX3, METAP2, TSC1, CCNL2, ACOT7, NDRG3, VGLL4,
DGKQ, TRAPPC6B, JADE1, PAPOLA, TAF5, POLR2K, LIMA1, CUX1, NUFIP2, IGF2BP1, STK38, MAP4, PAG1, PMP22, SERPINE1, CHP1, IGF1R, ELK4, NUDT21, SNAP47, SLC35F6, SDHD, LBR, LIMK1, CD47,
HIF1A, RBM7, TMEM43, PRR14L, TNFRSF1A, MATCAP2, TOR1AIP2, KIAA1958, C21orf91, PCBP1, CPEB1, USP46, PAK1, MEPCE, P2RX5-TAX1BP3, SLC7A1, DPY19L4, SHTN1, ATP1B1, OAZ1, CACNB4, PDE5A, RAB3C, FAM13A, PLXND1,
MSANTD4, RASA1, TDP1, FUT4, PNPLA8, KIF3A, KBTBD2, HEATR6, HOXB7, SNX30, ZNF146, ATXN1, RSL1D1, WAC, ZSCAN32, WWTR1, RAB3GAP2, CFLAR, CABLES2, RABL3, FKBP5, ATF1, SLC16A1, MECP2, DDX6,
ATG13, GPRIN3, CPLX1, LAMA4, ZNF275, NDEL1, RASSF8, PAK2, ZHX3, ATP9A, PRKAG2, AC026464.6, RBMXL1, CARNMT1, KIF5C, TRIP11, CTDSP2, FLT1, KMT5A, ZNF493, KIAA0408, SFT2D1, WDR89, NXT2, HECA,
APH1A, EGFR, PPP3CA, HP1BP3, FAF2, ENTPD4, ATRX, CEBPD, ABCA5, UNKL, C2CD2L, LAMP2, ANXA7, SLC7A11, SHCBP1, SOCS5, ECHDC1, FGFR1OP2, ANKRD52, PCDHGA9, ZNF587, NF1, CSNK1E, TCEAL8, MIOS,
PLEK, CRYZ, QTRT2, UBE2W, STK26, RNF141, NT5DC3, MTMR9, MSH6, GXYLT1, MID1IP1, TIMELESS, HIVEP2, CLK1, IL6ST, KCTD3, DNAJB9, BCL7B, NKX2-4, BGN, RAB3IP, NKX3-2, PUM1, SMAD5, MLEC,
IDS, FYN, PALM2AKAP2, ZNF704, SOX9, RNMT, PCDHA1, KLF9, AC097634.4, THRAP3, RHOG, SLC35B4, ADGRL3, FEM1B, ENTPD1, CISD1, NFAT5, APLP2, ANGEL1, SRXN1, RAPH1, PNMA2, HIC1, VPS4B, UBE2B,
CYSTM1, TMEM182, WNK1, TAF2, LIFR, MAPRE2, ETV5, SRGAP2, PDAP1, TNRC6A, KPNA3, CAB39, BLMH, FKBP1A, BAG5, DAZAP1, RGMB, ERLIN1, IBA57, TBC1D4, CHST1, PCDHA2, DAP, SUCLA2, CD109,
NTRK3, FRMD6, DNAJC24, TSC22D3, FOXJ3, PFN1, UBE2Q1, METTL16, SNAP29, FOXN3, LRCH4, GAN, TK2, ARF6, STK40, RCOR1, GPR107, ABL1, PABPC4L, TP53INP1, SUZ12, BACE1, DCP1A, AFAP1, MSMO1,
WDR82, MTAP, NAB1, ZNF609, FGD4, LIN28A, RBM5, AHNAK2, WDR26, LRP12, RNF149, SEC24D, SEMA6A, BCAP29, FOXC1, TFDP2, SON, HMGN3, DDX21, PCDHA5, MYLK, WRNIP1, KIF18B, MFN1, PGK1,
LMBRD1, CCNA2, RBMS1, RRM2B, CNIH1, ATP13A3, FAM91A1, ADD1, CHD2, CARHSP1, DBNDD1, KIAA1671, PPP2R2C, HDGF, RIMOC1, ZBTB5, CPD, MOB4, TET3, H2AZ2, MED28, DAB2, ETNK1, TOM1L1, ITGB8,
ESYT2, SMURF2, DICER1, MCMBP, ALKBH5, NIN, SLC25A37, KIF2C, TNRC6C, ARF3, PCDHGC3, IPO7, AJUBA, TDG, NIPA1, AGPAT5, SCD, KLC1, PEG10, PHF14, UBR3, PCDHGA6, DCUN1D1, POGK, E2F7,
RNF38, CYRIB, SIN3B, DDX51, PYGO2, RIC8B, IL1RAP, ARIH2, RALA, CHSY1, DCUN1D4, FAS, CETN3, PPTC7, ZBED4, ZNF730, OLR1, SESTD1, CALCRL, GTPBP2, EMB, PPM1L, PREX2, AMFR, RAB21,
RYBP, GNAI2, MIB1, ACOX1, ATP5MC3, LSM11, PBX3, SGK1, ENAH, ZCCHC14, NOG, PPDPF, SNRNP27, MINDY2, DDX54, SGMS2, PDS5B, DUSP4, RALGAPB, TIMM10B, FIGN, DENND2B, PCDHGB6, MRPL42, GPM6B,
CNBP, BPGM, SFXN5, PCDHA6, FBN2, YIPF6, KIAA1549L, SETX, NDUFA10, PPM1F, MBP, BYSL, PDS5A, HSPH1, SART3, PRTFDC1, ERC1, TGIF2, AGPS, HTATIP2, KAT6A, TBC1D13, MAP3K20, POM121, GHITM,
JCAD, ZFY, ARL2BP, SYNE3, ATP2B4, AL592490.1, TPD52L2, MMP14, MIDEAS, NAA25, RMND5A, MLF1, STAMBP, SEPTIN2, SLC2A12, HNRNPC, PRKD3, PCDHA12, WDFY1, SCAMP2, WLS, RTKN, FBXO28, TENT5A, PCDHA7,
STAG2, RAB8B, HMGB2, ZNF287, TNS1, MAGT1, PDIA5, OLA1, WTAP, CBX5, SH3BP4, PCDHA13, SNED1, PDLIM1, SAR1B, CD70, DDI2, GABRA1, RAB11A, PTPRB, TAF7, GLRX5, RSF1, YWHAQ, TET2,
MON2, CYTH3, DCTN3, SELENOF, CEP350, SOBP, SFXN1, TPM4, BTN3A3, SASH1, DNAJB5, TMED10, PLAGL2, LRP11, HSF2, AHR, CAP1, AURKB, SUPT16H, HECTD1, DYNLT3, PIKFYVE, PLK2, DCP2, TASOR2,
UBE2V2, C12orf76, PTEN, CA12, NRP2, TMEM250, SCARB2, LPIN2, RGCC, PTDSS1, ATXN1L, PPP2R1B, FZD3, CREB1, ITGB5, CENPU, RIT1, HIPK1, MRPS11, PLS3, TMOD3, SMARCD2, DBN1, SLC4A7, GATA2,
EIF4B, PLXNA2, CALM3, PAQR4, SYTL4, ZCCHC8, CMTM4, GCLC, NABP1, CCDC82, ZBTB7A, FBXO33, RANBP2, VAMP3, SPTSSA, ZNF507, MAP1B, S100A10, SOCS4, SLC9A6, GPHRA, MAFG, ZC3H4, RIMS4, KIF26A,
CLASP1, ZBTB39, PCDH20, BAG4, SLC6A8, RUNX1, SPRY4, NSD3, GJC1, HOXA11, ABCC5, ANKFY1, ADIPOR1, TMX4, REV3L, TMEM70, PEAK1, MBNL3, ATG14, SLC23A2, ZNF805, BNIP3L, UBE2D1, PLBD2, UBP1,
SEC14L1, QSER1, CGA, MCM3, TBX3, PTPRK, API5, FAM199X, BCAS2, CBX1, TMEM230, DHX15, TIGAR, PCDHA11, GLUL, TNPO1, CLIP4, CRTC3, SRPX, RAB11FIP2, SYNGR2, MDK, STARD7, PTGS1, BASP1,
MAGI1, MGAT1, ZBTB37, ZNF257, ASF1B, ERGIC1, HMGB1, YOD1, MXI1, RAPGEFL1, EEIG1, XRN1, VHL, SRGAP1, ANKRD10, RCC2, TRANK1, REEP5, RAB3D, ING5, PDXDC1, BAHD1, SRRM4, ZBTB44, ARID4A,
STK38L, KLHL36, ETFA, NCOA1, APP, AUP1, CDS2, KPNA1, SCN2A, TENT5C, MYOF, CNKSR3, BMPR1A, OAT, IPO5, MSH2, PDCL, TCF3, GNB3, TPM1, ENTPD7, GASK1B, BHLHE40, CLCC1, LGALS8,
SLC2A4RG, TRIM33, MRPS10, STARD4, EFCAB14, CYP1B1, TNFRSF21, EYA3, ZNF652, OSBPL3, GAS2L3, CBX7, SLC17A5, CELSR2, ADAM10, KIF23, ACSL4, RPL17-C18orf32, USB1, ATP5IF1, DPYSL3, CAMK2D, ANKRD40, SPRED1, SLC5A3,
PLSCR3, E2F3, LAPTM4A, EEF1A1, TAX1BP3, CIC, CSRNP3, SLC25A14, TIPRL, TMED7, ADCY9, SRSF11, BAZ2A, GPD1L, ZBTB38, ITGA1, SCOC, ERN1, TRNP1, SLC7A2, BLCAP, FRAT2, CLN6, ETS1, CAV1,
PARP14, VDAC1, MYSM1, CEMIP2, POU4F1, LIX1L, RAB5B, GAS6, SNX16, TCF4, FOXP1, FAR1, ATRN, TBC1D20, UAP1, MPZL2, SYT1, GMCL1, SEMA3A, AARS1, CLOCK, CYTH1, POGZ, ZFHX4, TXLNA,
MIMS2, MRPL19, ARF1, MYRF, MAP3K1, PCGF3, VAMP4, CCDC117, ZNF460, KCNN2, PODXL, ZFYVE16, FBXW11, SOAT1, GCNT2, VPS36, NCLN, ZBED6, RNF34, CNEP1R1, RIOK3, VMA21, PRSS23, SEC62, PHF13,
TTC5, ZNF626, SAMD4A, DAGLA, THUMPD3, CAMK2N1, LMNB2, SMNDC1, ATP11B, RUFY2, ZBTB18, CTNNAL1, TLE4, SDCBP, NOLC1, IREB2, PCDHGA7, PAN3, MKRN1, PRELID3B, PPA1, SH3GL1, MAN1A1, NKIRAS2, C8orf88,
SLC39A14, AL355312.5, MMD, MKLN1, STOX2, AGO1, PNPO, SLC44A1, ARL6IP1, ZMAT3, MTF2, AP1S1, TET1, PLCXD3, PRKCB, MYL12B, ZDHHC9, PRDM1, RBM47, ABHD12, DBNL, ABL2, ADCY6, BMP2, SIRPA,
GRIA1, TACC1, COPS2, SLC9A2, APOOL, KITLG, MSL2, NCOA7, SF3A3, DCBLD2, SMARCA2, SOX2, NAA20, GNPDA1, PCDHA9, PLAGL1, TRIM14, ADNP2, S1PR1, BCL7A, ATP6V1G1, RAC1, MTFR1, ETV1, ZC3H12C,
IL6R, THUMPD1, PPM1H, ANXA6, ZMAT1, CD59, NAA30, SLC6A6, PALLD, IGFBP3, TMEM268, FBXL5, DENND1A, EREG, MOSPD2, SMARCA1, KANK1, NUDT15, EAF1, MCL1, MED1, IFNAR1, NSMF, AC244197.3, ECT2,
ANKMY2, AC118553.2, GOLPH3, CDC42SE2, METTL23, ZSWIM6, AKAP12, MRPL44, DDT, KANSL3, UBE3C, DCTN6, HMGCR, NKAIN2, GLRA3, CAND1, GARRE1, CCNT1, FNIP2, TXNRD1, NCK1, ELF2, KRAS, SGMS1, LEMD3,
TOMM6, CEP85, PLAUR, BUB3, PPP1R8, BROX, GPCPD1, ZNF200, OTULIN, TXNIP, DCAF7, VCPIP1, SDC4, YWHAG, CALU, GPRC5B, ZNF714, NEK7, RAP1A, ZNF664, MAPK8IP3, LIMCH1, ATL3, ZNF33A, TNPO2,
ZNF280B, PPP1R3D, AIMP1, ZNF292, KLF7, MTF1, UGCG, CREB3L2, DCAF5, PDLIM5, KIF3B, GMFB, DLD, OAZ2, MYO6, BBX, HNRNPH2, NRN1, MAST4, SLC39A9, SBDS, SNTB1, DIAPH1, SRD5A1, RXRA,
SMIM15, CCDC47, U2SURP, TSHZ1, SEC22C, SGCE, CREBZF, SLC39A10, NR1D2, PRKACB, MTURN, NR2C2, LMNA, CEP97, ITGA2, OTUD4, ATE1, LPL, SCAMP1, CDC14B, GAB1, EPN2, HNRNPU, MZT1, RRP1B,
DCK, PCDHGA1, PCDHGB4, PPM1B, GIMAP6, CDC50A, INO80D, RUNX1T1, CTPS1, PIK3CD, RAD21, ILF3, SSR1, NCBP1, NPHP3-ACAD11, ITPRID2, CCNK, COG8, GFPT1, ALB, PPP2CA, GOLM2, TUBA1A, SUSD6, KDM5C,
TSPYL4, NR2F2, NCOR1, TRAP1, OSTC, MRPL35, PPP3R1, ZBTB4, MIPOL1, NPAT, NAA50, NFATC3, ITPRIPL2, GYS1, PTX3, BACH2, MEF2C, IGF2BP3, RETREG2, RMDN3, ZNF207, HIPK3, CERT1, RBBP6, CDK17,
AHNAK, SNX4, RACGAP1, MANF, PBRM1, PCBP2, TNFSF9, RGS5, MEF2D, LYSMD3, CREB5, VPS37B, ACAP2, TXNDC5, PDXK, UBE2H, HPS5, TM4SF4, LATS1, LARP4, CRK, POFUT1, CEBPG, TUSC3, IMPA1,
ANP32B, FNIP1, XIRP1, HGSNAT, PCDHGA10, BCAT1, CAMK2G, TTC28, AC110275.1, RAB14, GTF2A1, GLCCI1, RAD18, SEPTIN10, TRIM2, SGTB, MMP16, FADS2, C19orf25, AK2, DIP2A, BABAM2, STAU1, PTPRJ, ARMCX3,
ERRFI1, CELF1, NDUFS1, AKAP11, TRIOBP, TSPAN3, GIT2, GOLGA4, ADH5, PCDHGB3, FGFR1, FANCF, IQSEC1, EIF2AK1, PCDHGA11, NR3C1, KIAA1549, AKIRIN1, GPD2, PRR13, TMEM39A, CAPN7, SEPTIN9, PAPSS2, SCRN1,
TMEM138, STX3, CASP2, TANC2, SP1, ALDH2, MGAT4A, AKT3, NPAS2, C6orf89, LCOR, LDLR, SH2B3, BRD3, DIP2C, MAPK1IP1L, PRR11, UBE2D3, TMPRSS2, NAMPT, RTN3, LZTFL1, CCDC50, BAZ1A, RAP2C,
UBR1, TSPYL1, NRCAM, TNKS2, SEC14L5, RCN2, KCTD12, TARDBP, ZNF107, SS18, YAP1, MLLT3, CTNNB1, SPCS2, RSBN1L, ARPIN, FAM177A1, WASF2, PCDHGA5, SMARCE1, RNF217, IDH3A, RNF185, SET, EEA1,
QKI, DYRK2, PHLDA1, WDTC1, RC3H1, GPR137B, SIAH2, SMOC1, ZNF362, TBL1XR1, DKK1, HSPA4, NR4A3, ARPP19, ATP2A2, AC091167.2, JAM3, SRP19, SNTB2, GNPDA2, FUT9, PPP6C, ATP1B3, AL139300.1, SIX1,
AP1G1, AL049697.1, PIGM, GALNT1, DLG1, ZMYM4, SERPING1, ATP8A1, CXCL12, VIM, NDRG1, SPARC, TNRC6B, SPOPL, SERTAD2, BCL2, CCDC86, ARL8B, AIDA, CITED4, SDHA, AGPAT4, FMR1, LMBR1, STOM,
PRTG, CPSF7, AK4, TGFBR2, POU3F2, DNAJB6, GPHN, CSDE1, TIMMDC1, HS6ST2, DLX1, UBN2, BTBD7, FOXK2, PBXIP1, MEX3B, POLR1B, KRR1, RAP2A, MYEF2, FAM241A, PTPRC, HBEGF, CORO1C, UGT8,
SF3A1, RAB10, GPR180, ARIH1, JPT2, TOMM70, FAIM2, SLC36A1, RAB8A, ADAMTS1, FZD5, TASOR, TTLL7, STX2, LONRF2, MSI2, BAMBI, CTIF, AHCYL1, MIER1, TLK1, AC068547.1, MINDY3, CUTC, SLC35A5,
PIGN, PPP6R2, CCND3, TMEM106B, SEMA3C, VLDLR, AC000120.3, FLRT3, SMARCD1, HOXD1, USP6NL, TMBIM1, GNB4, EPHA4, ZFYVE9, DARS2, CAPNS1, NUCKS1, OLFM1, OGT, ATP6AP1, TMEM14C, VPS35, AFF4, ZHX1,
AL365205.1, RAB23, GSR, PINX1, CGGBP1, SFRP1, GABBR2, GOLM1, RARG, RBM39, CERS6, EMP1, PSMD11, USP12, CDV3, FBXO30, TMEM245, IGSF3, PNMA1, LIN7C, C1orf21, SLC35A1, HIPK2, ZFHX3, SLC15A4,
MED12L, JMJD1C, KCNAB2, MARCHF6, JAK3, PDE8B, BMAL1, CSNK1G3, AC073610.1, THAP12, ARPC5, PRC1, CLCN6, COL4A1, PSEN1, THBD, PPP1R12A, PRKDC, TMBIM6, TMEM64, UBE2O, RNF144A, DUSP16, GTF3C4, DESI2,
BIRC5, SUB1, RTL6, WBP2, AL096711.2, MAT2A, TIMP2, PAFAH1B1, USP25, CFL2, PIGS, NECAP1, CAST, BTBD3, CDC42BPA, DSCC1, FSTL1, NUDT5, RBMS2, SEPTIN6, TMEM167A, CPEB4, PDF, ANP32E, PCSK9,
ZFP91, TMED8, SREK1, HIVEP1, TTBK2, VPS13A, CNP, GNAI1, HHIP, PDCD4, HAUS3, TIPARP, IGFBP5, GOPC, PARD3B, GLUD1, FBXW7, TENT4B, PNN, EPS15, TMX3, HTR2A, RELT, PCDHAC2, FXR1,
CSNK1A1, ZMYM5, BMPR2, PLSCR4, ABCA2, PDE4D, C5orf15, WDR1, TBC1D24, ITGB1, DUSP3, SLFN5, CRIM1, MBD4, ANKRD13C, ELP3, ARMCX2, RAB7A, RASA2, MAVS, KDM2A, LRRC8A, ZNF280C, PLEKHO1, HMG20B,
ZNF264, CXCL2, NCOA3, ARFIP1, HNRNPLL, PCDHA3, GNS, MFN2
